# lactate:proton symporter activity

Organism: Drosophila melanogaster
Source: Gene Ontology annotations
Aspect: molecular function
Evidence codes: IMP mutant phenotype

Enables the transfer of a solute or solutes from one side of a membrane to the other according to the reaction: lactate (out) + H+ (out) = lactate (in) + H+ (in).

Genes annotated directly (1):
- CG8051 (uncharacterized protein): enables, IMP PMID:40241296

Identifier: GO:0015650
Synonyms: lactate:hydrogen porter activity; lactate:hydrogen symporter activity; lactate:proton porter activity
Parent terms: is a lactate transmembrane transporter activity; is a solute:proton symporter activity; is a secondary active monocarboxylate transmembrane transporter activity
